SH3RF3
Homo sapiens, Harmonizome dataset Pathway Commons Protein-Protein Interactions

SH3 domain containing ring finger 3.  (NCBI Entrez Gene Database, 344558)

Link: http://www.ncbi.nlm.nih.gov/gene/344558
Set type: interacting protein
Association: protein-protein associations from low-throughput or high-throughput protein-protein interaction data
Measurement: association by data aggregation

Genes (144):
- TBC1D22B (TBC1 domain family member 22B)
- PUM1 (pumilio RNA binding family member 1)
- ARHGEF2 (Rho/Rac guanine nucleotide exchange factor 2)
- GAPVD1 (GTPase activating protein and VPS9 domains 1)
- EDC3 (enhancer of mRNA decapping 3)
- PLEKHA7 (pleckstrin homology domain containing A7)
- RALGPS2 (Ral GEF with PH domain and SH3 binding motif 2)
- ZFP36L2 (ZFP36 like 2 zinc finger CCCH-type)
- EXO1 (exonuclease 1)
- ZCCHC8 (zinc finger CCHC-type containing 8)
- IRS4 (insulin receptor substrate 4)
- NAV1 (neuron navigator 1)
- RAB11FIP2 (RAB11 family interacting protein 2)
- REEP4 (receptor accessory protein 4)
- NADK (NAD kinase)
- USP8 (ubiquitin specific peptidase 8)
- FOXO3 (forkhead box O3)
- CDC25C (cell division cycle 25C)
- PTPN14 (protein tyrosine phosphatase non-receptor type 14)
- R3HDM2 (R3H domain containing 2)
- DENND4A (DENN domain containing 4A)
- CRTC2 (CREB regulated transcription coactivator 2)
- RTKN (rhotekin)
- HGS (hepatocyte growth factor-regulated tyrosine kinase substrate)
- MARK1 (microtubule affinity regulating kinase 1)
- RASAL2 (RAS protein activator like 2)
- TP53BP2 (tumor protein p53 binding protein 2)
- GRIP1 (glutamate receptor interacting protein 1)
- STK3 (serine/threonine kinase 3)
- HDAC5 (histone deacetylase 5)
- TBC1D1 (TBC1 domain family member 1)
- MAP2K1 (mitogen-activated protein kinase kinase 1)
- RAPGEF6 (Rap guanine nucleotide exchange factor 6)
- TRIM32 (tripartite motif containing 32)
- RAF1 (Raf-1 proto-oncogene, serine/threonine kinase)
- AMPD2 (adenosine monophosphate deaminase 2)
- TBC1D4 (TBC1 domain family member 4)
- CYLD (CYLD lysine 63 deubiquitinase)
- TBC1D5 (TBC1 domain family member 5)
- KIF1B (kinesin family member 1B)
- SHKBP1 (SH3KBP1 binding protein 1)
- ADAM15 (ADAM metallopeptidase domain 15)
- CDK18 (cyclin dependent kinase 18)
- PPFIBP1 (PPFIB scaffold protein 1)
- CDK16 (cyclin dependent kinase 16)
- YWHAQ (tyrosine 3-monooxygenase/tryptophan 5-monooxygenase activation protein theta)
- NF1 (neurofibromin 1)
- CDC42EP1 (CDC42 effector protein 1)
- SRGAP2 (SLIT-ROBO Rho GTPase activating protein 2)
- PARP8 (poly(ADP-ribose) polymerase family member 8)
- MTMR12 (myotubularin related protein 12)
- SAMD4A (sterile alpha motif domain containing 4A)
- RAC1 (Rac family small GTPase 1)
- CDC42 (cell division cycle 42)
- WNK1 (WNK lysine deficient protein kinase 1)
- YWHAH (tyrosine 3-monooxygenase/tryptophan 5-monooxygenase activation protein eta)
- LIMA1 (LIM domain and actin binding 1)
- NCKIPSD (NCK interacting protein with SH3 domain)
- LUZP1 (leucine zipper protein 1)
- R3HDM1 (R3H domain containing 1)
- DENND4C (DENN domain containing 4C)
- MARK2 (microtubule affinity regulating kinase 2)
- UBC (ubiquitin C)
- YWHAZ (tyrosine 3-monooxygenase/tryptophan 5-monooxygenase activation protein zeta)
- KIF1C (kinesin family member 1C)
- KLC4 (kinesin light chain 4)
- NELFA (negative elongation factor complex member A)
- CLASP1 (cytoplasmic linker associated protein 1)
- PPM1H (protein phosphatase, Mg2+/Mn2+ dependent 1H)
- YWHAG (tyrosine 3-monooxygenase/tryptophan 5-monooxygenase activation protein gamma)
- VPS33B (VPS33B late endosome and lysosome associated)
- BAD (BCL2 associated agonist of cell death)
- GARRE1 (granule associated Rac and RHOG effector 1)
- TANC2 (tetratricopeptide repeat, ankyrin repeat and coiled-coil containing 2)
- CCDC6 (coiled-coil domain containing 6)
- MARK3 (microtubule affinity regulating kinase 3)
- CAMKK1 (calcium/calmodulin dependent protein kinase kinase 1)
- PTPN13 (protein tyrosine phosphatase non-receptor type 13)
- MAP2K2 (mitogen-activated protein kinase kinase 2)
- SH3PXD2A (SH3 and PX domains 2A)
- TSC2 (TSC complex subunit 2)
- GIGYF2 (GRB10 interacting GYF protein 2)
- SAMD4B (sterile alpha motif domain containing 4B)
- PAK2 (p21 (RAC1) activated kinase 2)
- AGAP3 (ArfGAP with GTPase domain, ankyrin repeat and PH domain 3)
- SORBS1 (sorbin and SH3 domain containing 1)
- CYFIP2 (cytoplasmic FMR1 interacting protein 2)
- MTREX (Mtr4 exosome RNA helicase)
- SH3RF1 (SH3 domain containing ring finger 1)
- PFKFB2 (6-phosphofructo-2-kinase/fructose-2,6-biphosphatase 2)
- BAIAP2 (BAR/IMD domain containing adaptor protein 2)
- VIPAS39 (VPS33B interacting protein, apical-basolateral polarity regulator, spe-39 homolog)
- PHLDB2 (pleckstrin homology like domain family B member 2)
- DENND1A (DENN domain containing 1A)
- GIGYF1 (GRB10 interacting GYF protein 1)
- PKP2 (plakophilin 2)
- RICTOR (RPTOR independent companion of MTOR complex 2)
- BRAF (B-Raf proto-oncogene, serine/threonine kinase)
- NCKAP1 (NCK associated protein 1)
- LMO7 (LIM domain 7)
- MAP3K2 (mitogen-activated protein kinase kinase kinase 2)
- YWHAB (tyrosine 3-monooxygenase/tryptophan 5-monooxygenase activation protein beta)
- ARAF (A-Raf proto-oncogene, serine/threonine kinase)
- TTC28 (tetratricopeptide repeat domain 28)
- PAK4 (p21 (RAC1) activated kinase 4)
- KIAA1671 (KIAA1671)
- DOCK11 (dedicator of cytokinesis 11)
- DMTN (dematin actin binding protein)
- SORBS2 (sorbin and SH3 domain containing 2)
- EIF4E2 (eukaryotic translation initiation factor 4E family member 2)
- DDX6 (DEAD-box helicase 6)
- KLC2 (kinesin light chain 2)
- NELFB (negative elongation factor complex member B)
- STAM (signal transducing adaptor molecule)
- HDAC4 (histone deacetylase 4)
- CBL (Cbl proto-oncogene)
- CLASP2 (cytoplasmic linker associated protein 2)
- UBA52 (ubiquitin A-52 residue ribosomal protein fusion product 1)
- BLTP3B (bridge-like lipid transfer protein family member 3B)
- PI4KB (phosphatidylinositol 4-kinase beta)
- CEP170 (centrosomal protein 170)
- ABLIM1 (actin binding LIM protein 1)
- CEP170B (centrosomal protein 170B)
- SACK1B (scaffolding CK1 anchoring protein B)
- SHROOM3 (shroom family member 3)
- PPFIA1 (PPFI scaffold protein A1)
- HDAC7 (histone deacetylase 7)
- PLEKHA5 (pleckstrin homology domain containing A5)
- MAST2 (microtubule associated serine/threonine kinase 2)
- TBC1D22A (TBC1 domain family member 22A)
- KSR1 (kinase suppressor of ras 1)
- USP54 (ubiquitin specific peptidase 54)
- EPB41L3 (erythrocyte membrane protein band 4.1 like 3)
- PIK3C2A (phosphatidylinositol-4-phosphate 3-kinase catalytic subunit type 2 alpha)
- LARP1 (La ribonucleoprotein 1, translational regulator)
- YWHAE (tyrosine 3-monooxygenase/tryptophan 5-monooxygenase activation protein epsilon)
- IRS2 (insulin receptor substrate 2)
- SIPA1L3 (signal induced proliferation associated 1 like 3)
- CDK17 (cyclin dependent kinase 17)
- TPD52L1 (TPD52 like 1)
- PPP2R5D (protein phosphatase 2 regulatory subunit B'delta)
- CRTC3 (CREB regulated transcription coactivator 3)
- RAB11FIP1 (RAB11 family interacting protein 1)
- KIAA0930 (KIAA0930)
